# ACAAUAU

Organism: Mus musculus
Source: miEAA, miRBase Seed family mature

microRNAs (1):
- mmu-miR-338-5p
